Organism: Homo sapiens
Source: ChEA3 tissue library, lung
Content: genes co-expressed with the factor in samples of this tissue

Co-expressed genes (300):
RP11-486E2.1, BRPF3, HOXB9, CLPSL1, CMTR1, PLCG1, RP11-42L13.3, RP11-486B10.4, ATP1A1, MTOR, RERE, VANGL2, CHD3, MED12, RAB11FIP3, PTPRF, GTF2I, FARP1, HOXB3, PHF2, AUTS2, OBSCN, NUMA1, RAPGEF5, TMEM63A,
PATZ1, PDE9A, HOXC12, CUL9, SLC35E2B, GIGYF1, ARFGEF3, UBE4B, TRRAP, NCOA6, PI4KA, ARVCF, PPP1R13B, MCM3AP, CREBBP, RGL2, AC138969.4, ATN1, MAST2, SETD5, POGZ, ACIN1, SEMA6C, GLYR1, FOXP4,
TEAD3, CABIN1, CLSTN1, ARHGAP32, PKP4, CHD6, RAVER2, PTK7, PHF8, TBC1D16, ASS1P7, ARHGEF11, ADCY6, NYNRIN, ZNF664, BAHCC1, GNAS, WDR6, ZC3H11A, GLP1R, BAG6, ZMYM2, IL17RC, RANBP9, EHF,
MLLT6, SALL2, GSE1, CPSF7, ACVR1B, EPHB3, CREB3L4, DDR1, ERBB3, PBX2, KMT2D, PCGF3, PHF10, TLX1, PRRC2B, CUL7, ITPR3, PRRC2A, ARHGEF7, ZNF318, RP11-42L13.2, PPP1R1B, NFIX, FNBP1L, RXRB,
KDM4A, TET3, EBF4, TLE5, KIDINS220, SOX13, PUM2, USP24, TPR, PRR36, C6orf89, ILF3, SCAF8, UBN1, AQP5, SMARCA4, CCDC14, ASH1L, DVL3, ZMYM4, PCNT, EPC2, PIAS3, CASZ1, NPIPA1,
ART5, RP11-1212A22.1, KMT2A, PLEKHA7, HIP1R, PLXNB1, LSM14B, EXOC7, PRLR, UBR5, EFS, SLC5A1, TANC1, CNOT12, MLLT1, CNTROB, RALGAPA2, HECTD4, LDB1, ASAP3, PIP4K2B, AFDN, FZD1, BBOX1, HOXB6,
SP1, SETD2, BARX2, ZNF117, KMT2C, CAMSAP3, KLHL23, DTX3, DDX39B, ZNF704, BPTF, MGRN1, MEX3A, ZNF692, TCF20, KRABD3, ASXL1, FAM193A, ZMIZ2, FAM3D, ZMYM3, SLC26A10P, TARBP1, NET1, POM121,
ELF5, EP300, GRIK5, ZCCHC14, DLG3, PRRC2C, CILK1, KIAA1217, CTD-2027I19.2, HOXD10, HID1, APP, TLE2, SERTAD4, WDTC1, SRRM2, ARHGEF2, OXGR1, MAGI1, MDC1, SOX10, ADGRL1, MNMIP1, KDM5C, BCL9,
VTCN1, HUWE1, SGSM2, WAC, PLEKHG5, PROM1, TRIM2, PAN2, PRR27, SH3BP4, UBAP2L, SYNGAP1, RTL10, MDN1, SMARCC1, NPY1R, PLEKHG4B, CRACR2B, ELAPOR1, KIF1B, SREBF2, EVC, SMG6, CTNNB1, RUSF1,
PPP6R2, DMAP1, CHD8, SLC25A29, MAML1, CEP170B, ZBTB12, CHD4, COX7A1, HNRNPA3, KDM5B, CDC42BPG, ARID1A, AMOT, MYO1D, NDRG2, MELTF, AGAP1, SIRAL2, CLK2, DSP, TEAD2, DCTN1, EIF2D, SFRP1,
DYRK1A, DENND2B, VPS52, SOS1, MAPKAPK2, ATP9A, ZNF514, CREB3L2, IL17RE, RP11-274B21.1, RP5-1187M17.10, SPTSSB, GOLGA8A, TNRC18, COBL, CTD-2269E23.3, FOXC1, KMT2B, CRAMP1, MARF1, WASH5P, BCOR, TMEM63B, PRELID3BP4, UBTF,
RCBTB1, LRIG1, FDCSP, SLC5A8, DZIP1, PTPRK, GNB1, AFF4, CIC, MPDZ, RP11-958N24.1, CTSF, VAV2, BAK1P1, MTCH1, CD81, ILRUN, ZNF532, FAM168A, ARHGAP33, ZKSCAN8, ROPN1B, HIP1, UBA1, ARHGEF17

Transcription factor: SCMH1 (Scm polycomb group protein homolog 1)
